Thyroiditis
Homo sapiens, Harmonizome dataset DISEASES Text-mining Gene-Disease Association Evidence Scores 2025

Updating to more specific UMLS_CUI from C0029495 to C0040147. (Human Disease Ontology, DOID_7166)

Set type: disease
Association: gene-disease associations from automated text-mining of biomedical literature
Measurement: association by text-mining

Genes (460):
TG, TPO, TSHR, CTLA4, CD274, PDCD1, CD4, CD8A, FOXP3, CRP, IFNG, IFNA1, IL2, TNFRSF25, ATP5PO, POMC, IL6, PRSS3, SERPINA7, BRAF, TNF, CD28, IL10, ACE2, PXDNL,
PXDN, PDCD1LG2, IFNA2, IL17A, INS, CD80, HLA-DRB1, TRH, AIRE, SLC5A5, RET, PTPN22, IFNA17, IFNA7, IFNA8, IFNA10, IFNA6, IFNA21, IFNA16, IFNA5, IFNA14, IFNA4, IFNA13, IL4, TNFRSF10A,
IL1B, GAD2, CD86, TOR1A, PTH, PRL, GPT, TGFB1, HLA-B, SLC30A10, ALB, CD40, SLC30A8, HLA-DQA1, LAG3, CXCL10, CD19, NUDT10, IL2RA, PTPRN, CSF2, FOXE1, ICOS, IL1A, TNFRSF18,
CD40LG, PAX8, HLA-A, TMPRSS2, HLA-DQB1, TRIM21, CXCL8, IFNB1, CD27, ACE, HAVCR2, LRBA, IL5, CXCR3, CXCL9, TNFRSF4, IL13, CD52, HLA-C, GZMB, TNFSF13B, FASLG, FCGR3A, CD276, SLC16A2,
STAT3, STAT1, NKX2-1, IGF1, FCGR3B, TGM2, IL7R, NCAM1, PRF1, TNFRSF9, SSB, PRTN3, IDO1, CCL2, ATP12A, CD68, ATP4A, MUSK, IL15, PTPRC, LGALS3, NCOA4, IL22, IL7, CD5,
STAT5B, CXCR5, SELL, TIGIT, ALK, PIK3CA, CCR7, CRH, AKT1, HLA-DPB1, DIO2, PIK3CD, CSF3, TP53, PIK3CG, PMEL, TBX21, EGFR, REN, THRB, TERT, IL18, NFKB1, PIK3CB, KRT19,
MTOR, CR2, PTCH1, GNAL, CD38, CKMT2, CXCL13, CKMT1B, ICAM1, F2, CKB, CKM, NRAS, CD34, SST, SLC26A4, TLR4, MOG, CD69, TNFRSF10B, COL17A1, TLR9, CXCL11, ITGAX, CEACAM5,
RAG1, GPT2, MBP, SLC44A4, BTLA, TXNRD2, AMPH, KIT, TPCN1, TLR7, BACH2, LEP, SDC1, TLR2, ZAP70, FAS, MPO, BCL2, FCRL3, IDO2, NR2C2, ENTPD1, PTEN, GATA3, BCL6,
H2AC21, ITCH, LOC102723407, NTAN1, CLTA, PPP1R3C, ITGAM, STAT5A, TLR3, IFIH1, TNFSF4, MME, CD163, IL9, HLA-DQA2, H2BC21, C6orf15, PPP1R3B, CCL3, CCL5, PTPN11, ERBB2, EIF1AX, HLA-G, TNFRSF1A,
PIK3C2A, CCL4, NPPB, CCR6, IL2RB, AVP, FCGR2B, C3, BIN1, LOC102723996, ITM2B, HLA-DPA1, CD1D, PPARG, JAK2, CCRL2, TNFRSF13B, JAK1, F3, CCL21, NLRP5, KRAS, GCG, SHBG, SLC16A10,
CD74, MYD88, B3GAT1, ICOSLG, PTGS2, TSHB, GPX3, CD81, ESR1, IL2RG, MYH14, BCR, CD44, ITGAE, THRA, SELENOS, GNRH1, DOCK8, VWF, CHGA, CTAG1B, B2M, TNFRSF8, CD1C, KLRK1,
DST, TTR, AMH, LGI1, IL17F, TNFAIP3, CD79A, SEPSECS, SELENOP, CD226, STAT4, NTRK1, PLA2R1, ENO1, CLEC16A, CD2, H2AC20, H2AC18, HP, NLRP3, CNTNAP2, VSIR, CASR, TNFRSF13C, ADA,
NT5E, TYR, CTNNB1, CCR5, FLNB, CGA, PDPN, IL21, DIO1, IL23R, FLT3LG, CD22, NELFCD, RAG2, CXCR4, HLA-DRA, ROS1, DPYSL5, AFP, CA2, PNMA2, MB, FCGR1A, C20orf144, IRF4,
SERPING1, ACKR2, RO60, FLT1, CD70, LTA, AGT, SLC2A1, CXCL12, LTF, PTPN2, FCGRT, SNRNP70, IL10RA, RNASET2, GAST, GPX8, CD1A, GZMA, ANXA11, GPX7, GPX2, HRAS, PF4, IRF1,
GPX6, NOD2, VCAM1, CD1B, FUT4, EGF, DPP10, CCL20, DPP4, DNAL1, CCL19, DUOXA2, CEACAM1, IKZF1, GPX5, CD1E, SLAMF7, PVR, IL1R1, CCL17, SYP, GH1, TPX2, HLA-E, AICDA,
APOH, SOCS1, ACTA1, FOLH1, BTK, THY1, CD58, GAPDH, KDR, CD207, LCK, FCGR2A, NRP1, SRC, SRP54, DPP6, ACTB, LTB, HIF1A, JUN, TNNI3, LGALS9, KLRD1, TTC7A, CD247,
DUOX2, RBM45, IL10RB, EOMES, PRDM1, STAT6, CYP27B1, IL33, KRT7, CXCL1, LGALS9B, KLRC1, LGALS9C, DSG1, GZMH, IKZF4, SH2B3, TTN, TLR8, MRO, MAGEA3, SH2D1A, DSG3, IFNL1, DLAT,
CCR9, CSF1, CENPB, THSD7A, CCL22, TMIGD2, IL3, TFRC, MUC1, IL6R, TSLP, IGFBP3, CSH1, C4A, CSH2, IFNAR1, PIK3C3, IL1RN, ECM1, CASP1, PECAM1, GHRH, ITGB2, CD3E, ENO2,
HMGB1, GNLY, FGF2, KCNJ18, CCR3, KRT27, CCL11, ESR2, CALR, ADAMTS13
